IKBKG (Homo sapiens): relations recorded in curated interaction databases

IKBKG interacts with ABCA1 (IntAct/BioGRID) [PMID 21988832]; ACBD6 (IntAct/BioGRID) [PMID 20098747]; ACTG1 (IntAct/BioGRID) [PMID 14743216, 30561431]; ADAP2 (IntAct/BioGRID) [PMID 20098747]; AIP (IntAct/BioGRID) [PMID 20211142]; AKR7A2 (IntAct/BioGRID) [PMID 30561431]; AKT1 (IntAct/BioGRID) [PMID 17660512, 20098747, 20837477]; ALK (IntAct/BioGRID) [PMID 20098747]; ALMS1 (IntAct/BioGRID) [PMID 30561431]; AMMECR1L (IntAct/BioGRID) [PMID 20098747]; AMOT (IntAct/BioGRID) [PMID 30561431]; AMOTL1 (IntAct/BioGRID) [PMID 30561431]; ANGPTL8 (BioGRID) [PMID 29255244]; ANLN (BioGRID) [PMID 31586073]; ANXA1 (IntAct/BioGRID) [PMID 21383699]; APRT (IntAct/BioGRID) [PMID 20098747]; ARF4 (BioGRID) [PMID 26258637]; ARF5 (BioGRID) [PMID 17030804]; ARF6 (BioGRID) [PMID 17030804]; ARGLU1 (IntAct/BioGRID) [PMID 20098747]; ARHGDIA (BioGRID) [PMID 24240172]; ARL6IP4 (IntAct/BioGRID) [PMID 20098747]; ARNT (BioGRID) [PMID 15653678]; ARPP19 (IntAct/BioGRID) [PMID 20098747]; ASAP3 (BioGRID) [PMID 28502111].
IKBKG interacts with ATF2 (BIND) [PMID 15546613]; ATG16L1 (IntAct/DIP/BioGRID) [PMID 14743216, 29634390]; ATM (IntAct/BioGRID) [PMID 16497931, 18583959, 19079347, 24457965, 28202068, 30254148 and 1 more]; ATP5F1B (IntAct) [PMID 14743216]; ATP5PO (IntAct) [PMID 14743216]; ATR (IntAct/BioGRID) [PMID 18583959]; ATRIP (IntAct/BioGRID) [PMID 18583959]; AURKA (IntAct/DIP/BioGRID/HPRD) [PMID 17939994]; AVPI1 (IntAct/BioGRID) [PMID 20098747]; BAG3 (IntAct/DIP/BioGRID) [PMID 20368414]; BCL10 (BIND/IntAct/DIP/BioGRID/HPRD) [PMID 11113112, 14695475, 15184390, 17363905, 18287044, 19897484 and 3 more]; BCL2 (BioGRID) [PMID 17363905]; BIRC2 (IntAct/BioGRID/HPRD) [PMID 12867425, 18635759, 19898473, 20932475, 22990857, 23524849 and 2 more]; BIRC3 (IntAct/BioGRID/HPRD) [PMID 12867425, 18635759, 18931663, 19898473, 23524849]; BMAL2 (IntAct/BioGRID) [PMID 28514442]; BRME1 (IntAct/BioGRID) [PMID 20098747]; BTRC (BioGRID) [PMID 19656241]; C19orf12 (IntAct/BioGRID) [PMID 20098747]; CAAP1 (IntAct/BioGRID) [PMID 26496610]; CAD (IntAct) [PMID 14743216]; CALB1 (IntAct/BioGRID) [PMID 20098747]; CALCOCO2 (BioGRID) [PMID 21988832, 33815386]; CALM2 (IntAct) [PMID 14743216]; CAMK2D (IntAct) [PMID 14743216]; CANX (IntAct) [PMID 14743216].
IKBKG interacts with CAPZA1 (IntAct) [PMID 14743216]; CARD10 (BioGRID/HPRD) [PMID 15184390]; CARD11 (IntAct/BioGRID/HPRD) [PMID 15184390, 16301747, 17363905, 18625728]; CARD8 (IntAct/BioGRID/HPRD) [PMID 11551959]; CASP6 (IntAct/BioGRID) [PMID 21988832]; CASP8 (HPRD) [PMID 16227629]; CCAR1 (IntAct/DIP/BioGRID) [PMID 14743216, 28514442]; CCDC138 (IntAct/BioGRID) [PMID 30561431]; CCDC14 (IntAct/BioGRID) [PMID 30561431]; CCDC6 (BioGRID) [PMID 20098747]; CCHCR1 (BioGRID) [PMID 21988832]; CCT8L2 (BioGRID) [PMID 33961781]; CD40 (BioGRID/HPRD) [PMID 18635759, 32041822]; CDC37 (IntAct/DIP/BioGRID/HPRD) [PMID 11864612, 14743216, 24189400, 24618592, 25036637, 25544563 and 2 more]; CDK13 (IntAct/BioGRID) [PMID 26496610]; CDK2 (IntAct/BioGRID) [PMID 20098747]; CDK4 (IntAct/BioGRID) [PMID 30561431]; CDKN1A (BioGRID) [PMID 19609363]; CENPF (IntAct/BioGRID) [PMID 28514442, 33961781]; CETN3 (IntAct/BioGRID) [PMID 20098747]; CFTR (IntAct) [PMID 36012204]; CHUK (IntAct/DIP/BioGRID/HPRD) [PMID 9751060, 10733566, 10968790, 10980203, 11057907, 11080499 and 67 more]; CIAPIN1 (BioGRID) [PMID 22939629]; CLIC1 (IntAct/BioGRID) [PMID 21988832]; CLTC (IntAct) [PMID 14743216].
IKBKG interacts with CNOT7 (IntAct/BioGRID) [PMID 20098747]; CNTN2 (BioGRID) [PMID 16611882, 19064727, 33362245]; COMMD7 (BioGRID) [PMID 26060140]; COPA (IntAct) [PMID 14743216]; COPB2 (HPRD) [PMID 14743216]; COPS3 (IntAct/BioGRID/HPRD) [PMID 11418127]; CPNE2 (IntAct/BioGRID) [PMID 20098747]; CREBBP (IntAct/BioGRID/HPRD) [PMID 11971985, 14597638]; CSE1L (IntAct) [PMID 14743216]; CSNK1A1 (IntAct/BioGRID) [PMID 30561431]; CSNK1D (IntAct/BioGRID) [PMID 30561431]; CTCF (BIND) [PMID 15669143]; CUEDC1 (IntAct/BioGRID) [PMID 20098747]; CUL1 (BioGRID/HPRD) [PMID 14743216, 19656241]; CUL3 (BioGRID) [PMID 35563538]; CWF19L2 (IntAct/BioGRID) [PMID 32296183]; CYLD (BIND/IntAct/BioGRID/HPRD) [PMID 12917689, 12917690, 12917691, 15341735, 16627981, 21988832 and 5 more]; D2HGDH (BioGRID) [PMID 33961781]; DAP3 (IntAct) [PMID 14743216]; DAPK1 (IntAct/BioGRID) [PMID 20098747]; DBN1 (IntAct) [PMID 14743216]; DDB1 (IntAct) [PMID 14743216]; DDIT3 (IntAct/BioGRID) [PMID 21988832]; DDX19B (IntAct/BioGRID) [PMID 20098747]; DDX3X (HPRD) [PMID 14743216].
IKBKG interacts with DNAJC8 (IntAct/BioGRID) [PMID 20098747]; DOCK7 (BioGRID) [PMID 30254148]; DYNC1H1 (IntAct) [PMID 14743216]; DYNC1LI1 (BioGRID) [PMID 20026645]; E2F1 (BIND) [PMID 11799066, 11799067]; E2F2 (BIND) [PMID 11799066]; E2F3 (BIND) [PMID 11799066]; E2F4 (BIND) [PMID 11799066, 11799067, 15525513, 15782160]; ECPAS (IntAct) [PMID 14743216]; EEF1A1 (IntAct/BioGRID) [PMID 20211142]; EEF1A2 (IntAct) [PMID 14743216]; EEF1AKMT3 (BioGRID) [PMID 33961781]; EGFR (IntAct/BioGRID) [PMID 24658140, 25402006, 31980649]; EGLN3 (BioGRID) [PMID 23732909]; EIF1AX (IntAct/BioGRID) [PMID 20098747]; ENKD1 (IntAct/BioGRID) [PMID 32296183]; EPAS1 (BioGRID) [PMID 15653678, 26500060]; EPHA4 (IntAct/BioGRID) [PMID 20098747]; EPPK1 (IntAct) [PMID 14743216]; ERC1 (BioGRID) [PMID 15218148, 20932476]; ESYT1 (IntAct) [PMID 14743216]; F10 (IntAct) [PMID 30561431]; F7 (IntAct) [PMID 14743216]; FADD (IntAct/BioGRID/HPRD) [PMID 16227629, 21458669, 30561431]; FAM83H (IntAct/BioGRID) [PMID 30561431].
IKBKG interacts with FASN (IntAct) [PMID 14743216]; FBL (HPRD) [PMID 14743216]; FBXW11 (HPRD) [PMID 14743216]; FBXW7 (HPRD) [PMID 14743216]; FGR (IntAct/BioGRID) [PMID 20098747, 23131831]; FKBP5 (IntAct/BioGRID) [PMID 25036637, 33961781, 35271311]; FLNA (IntAct) [PMID 14743216]; FLT3 (IntAct/BioGRID) [PMID 20098747]; FLT4 (IntAct/BioGRID) [PMID 20098747]; FRMD8 (IntAct/BioGRID) [PMID 20098747]; FYN (BioGRID) [PMID 23131831]; G3BP1 (IntAct/BioGRID) [PMID 30561431]; GADD45G (IntAct/BioGRID) [PMID 20098747]; GADD45GIP1 (IntAct/BioGRID) [PMID 20098747]; GART (IntAct) [PMID 14743216]; GBP1 (IntAct) [PMID 20010814]; GCC1 (BioGRID) [PMID 21988832]; GCN1 (IntAct) [PMID 14743216]; GEM (IntAct) [PMID 31515488]; GEMIN2 (IntAct/BioGRID) [PMID 20098747]; GFAP (IntAct/BioGRID) [PMID 21988832]; GINS4 (BioGRID) [PMID 22939629]; GIT1 (BioGRID) [PMID 31502302]; GIT2 (IntAct/BioGRID) [PMID 21988832]; GLG1 (HPRD) [PMID 14743216].
IKBKG interacts with GLO1 (IntAct/BioGRID) [PMID 21988832]; GNGT1 (IntAct/BioGRID) [PMID 20098747]; GOLGA3 (IntAct) [PMID 14743216]; GPKOW (IntAct/BioGRID) [PMID 32296183]; GRK4 (IntAct/BioGRID) [PMID 20098747]; GRN (BioGRID) [PMID 31585000]; GSK3B (IntAct/BioGRID/HPRD) [PMID 12808104, 25241761, 27929056]; GSTM3 (BioGRID) [PMID 33961781]; GTF2E1 (IntAct/BioGRID) [PMID 20211142, 33961781]; GTF2I (HPRD) [PMID 14743216]; GUCY1A1 (IntAct/BioGRID) [PMID 21988832]; GYG2 (IntAct/BioGRID) [PMID 20098747]; H1-0 (IntAct/BioGRID) [PMID 20098747]; H2AP (BioGRID) [PMID 33961781]; H3-3A (BIND) [PMID 15669143]; H3-3B (BIND) [PMID 15669143]; HBZ (IntAct/BioGRID) [PMID 20098747]; HCLS1 (IntAct/BioGRID) [PMID 20211142]; HDAC1 (BioGRID) [PMID 34709266]; HDDC2 (IntAct/BioGRID) [PMID 32296183]; HDLBP (BioGRID) [PMID 22863883]; HIF1A (BioGRID) [PMID 26500060]; HLA-DQA1 (IntAct/BioGRID) [PMID 21988832]; HNRNPCL2 (BioGRID) [PMID 33961781]; HNRNPU (IntAct) [PMID 14743216].
IKBKG interacts with HPCAL1 (IntAct/BioGRID) [PMID 20098747]; HPD (IntAct/BioGRID) [PMID 21988832]; HSP90AA1 (IntAct/DIP/BioGRID/HPRD) [PMID 11864612, 14743216, 19875381, 26496610, 33961781]; HSP90AB1 (IntAct/BioGRID/HPRD) [PMID 14743216, 24618592, 26496610, 33961781]; HSP90AB4P (BioGRID) [PMID 33961781]; HSP90B1 (BioGRID) [PMID 24618592]; HSPA1A (BioGRID/HPRD) [PMID 11877453]; HSPA1B (BioGRID/HPRD) [PMID 11877453]; HSPA1L (IntAct) [PMID 14743216]; HSPA4 (BioGRID/HPRD) [PMID 16697380, 20368414]; HSPA5 (IntAct) [PMID 14743216]; HSPA6 (IntAct) [PMID 14743216]; HSPA7 (BioGRID) [PMID 11877453]; HSPA8 (IntAct) [PMID 14743216]; HSPA9 (IntAct) [PMID 14743216]; HSPD1 (IntAct) [PMID 14743216]; HTT (BioGRID) [PMID 15371500, 30886048]; IARS1 (IntAct) [PMID 14743216]; ID1 (IntAct/BioGRID) [PMID 20211142]; ID3 (IntAct/BioGRID) [PMID 20211142]; IDE (IntAct/BioGRID) [PMID 30561431]; IDH3A (IntAct) [PMID 14743216]; IFIT5 (BioGRID) [PMID 26334375]; IGHG1 (IntAct) [PMID 14743216]; IGHG3 (IntAct) [PMID 14743216].
IKBKG interacts with IKBKB (BIND/IntAct/DIP/BioGRID/HPRD) [PMID 9751060, 10968790, 10980203, 11057907, 11864612, 11971985 and 91 more]; IKBKE (BioGRID) [PMID 17468758, 23453969, 35289316]; IL1B (IntAct) [PMID 23104095]; INHA (IntAct/BioGRID) [PMID 26186194, 28514442, 33961781]; INO80E (BioGRID) [PMID 21988832]; INSYN2A (IntAct/BioGRID) [PMID 28514442, 33961781]; IPO7 (IntAct) [PMID 14743216]; IPO9 (IntAct) [PMID 14743216]; IQGAP2 (HPRD) [PMID 14743216]; IRAK1 (IntAct/BioGRID/HPRD) [PMID 17997719, 18180283, 18347055, 21220427, 23104095, 23986494 and 1 more]; IRAK4 (BioGRID) [PMID 23986494]; IRS1 (HPRD) [PMID 12351658]; ITCH (BioGRID) [PMID 35715412]; ITK (IntAct/BioGRID) [PMID 20098747]; JAK2 (IntAct/BioGRID) [PMID 20098747]; JAK3 (IntAct/BioGRID) [PMID 20098747]; JUN (BIND) [PMID 15546613]; KANSL2 (BioGRID) [PMID 21988832]; KCMF1 (BioGRID) [PMID 22863883]; KDM1A (BioGRID) [PMID 34709266]; KEAP1 (IntAct/BioGRID) [PMID 20600852, 30500824]; KIAA1671 (IntAct/BioGRID) [PMID 30561431]; KIF23 (BioGRID) [PMID 18511905]; KIF5B (IntAct) [PMID 14743216]; KIR3DX1 (BioGRID) [PMID 20098747].
IKBKG interacts with KLHL21 (BioGRID) [PMID 27387502]; KPNA1 (BioGRID) [PMID 26060253]; KPNA2 (HPRD) [PMID 14743216]; KPNA3 (HPRD) [PMID 14743216]; KPNA6 (BioGRID) [PMID 26060253]; KPNA7 (BioGRID) [PMID 26060253]; KRT16 (BioGRID) [PMID 30254148]; KRT17 (BioGRID) [PMID 22863883]; KRT18 (IntAct/BioGRID) [PMID 21988832]; KRT8 (IntAct/BioGRID) [PMID 20098747, 21988832]; LARS1 (IntAct) [PMID 14743216]; LCK (IntAct/BioGRID) [PMID 20098747]; LENG8 (IntAct/BioGRID) [PMID 32296183]; LGALS2 (IntAct/BioGRID) [PMID 20098747]; LIMA1 (IntAct) [PMID 14743216]; LMCD1 (IntAct/BioGRID) [PMID 20098747]; LNX2 (IntAct/BioGRID) [PMID 30561431]; LPAR6 (HPRD) [PMID 14743216]; LPXN (IntAct/BioGRID) [PMID 20098747]; LRPPRC (IntAct/HPRD) [PMID 14743216]; LTBR (IntAct/BioGRID) [PMID 26186194, 28514442, 33961781]; LUC7L2 (IntAct/BioGRID) [PMID 20098747]; LYN (BioGRID) [PMID 23131831]; LZIC (IntAct/BioGRID) [PMID 20098747]; LZTR1 (IntAct/BioGRID) [PMID 20211142].
IKBKG interacts with MACROD1 (BioGRID) [PMID 25735744]; MAFIP (BioGRID) [PMID 21109981, 21988832]; MALT1 (IntAct/BioGRID) [PMID 17948050, 18931663, 19494296, 25748427, 27070702]; MAP2K4 (HPRD) [PMID 18635759, 19898473]; MAP3K1 (HPRD) [PMID 18635759]; MAP3K14 (IntAct/DIP/BioGRID/HPRD) [PMID 9927690, 14743216, 28514442, 30833792, 31980649, 32707033 and 1 more]; MAP3K2 (IntAct/BioGRID) [PMID 20098747]; MAP3K3 (IntAct) [PMID 14743216]; MAP3K7 (IntAct/BioGRID/HPRD) [PMID 17363973, 18180283, 18635759, 19531477, 19898473, 20038579 and 7 more]; MAP3K8 (HPRD) [PMID 14743216]; MAP4K1 (BioGRID) [PMID 34908452]; MAPRE1 (BioGRID) [PMID 24552808]; MARCHF2 (BioGRID) [PMID 32935379]; MARS1 (IntAct) [PMID 14743216]; MAVS (IntAct/BioGRID) [PMID 20161788, 21903422, 23028469, 24379373]; MCC (HPRD) [PMID 14743216]; MCM10 (IntAct/BioGRID) [PMID 20098747]; MCM5 (BioGRID) [PMID 30254148]; MCM7 (IntAct/BioGRID) [PMID 14743216, 20098747]; MED7 (IntAct/BioGRID) [PMID 20211142]; MERTK (IntAct/BioGRID) [PMID 20098747]; MIB2 (BioGRID) [PMID 21896478]; MLLT6 (IntAct/BioGRID) [PMID 20098747]; MPHOSPH9 (IntAct/BioGRID) [PMID 30561431]; MPRIP (BioGRID) [PMID 21988832].
IKBKG interacts with MRFAP1L1 (BioGRID) [PMID 33961781]; MSH2 (IntAct) [PMID 14743216]; MSH3 (IntAct/BioGRID) [PMID 26496610]; MTIF2 (HPRD) [PMID 14743216]; MTOR (BioGRID) [PMID 18519641]; MTPN (BioGRID) [PMID 33961781]; MUC1 (BioGRID) [PMID 18037881]; MUC13 (IntAct/BioGRID) [PMID 26496610]; MYC (IntAct/BioGRID) [PMID 20970423]; MYD88 (BioGRID/HPRD) [PMID 19898473, 23986494]; MYH10 (IntAct) [PMID 14743216]; MYH9 (IntAct) [PMID 14743216]; MYL12A (IntAct) [PMID 14743216]; MYL5 (IntAct/BioGRID) [PMID 20098747]; MYL6 (IntAct) [PMID 14743216]; MYL9 (HPRD) [PMID 14743216]; MYO1C (IntAct) [PMID 14743216]; MYO1D (IntAct) [PMID 14743216]; MYO5C (BioGRID) [PMID 21988832]; MYO6 (IntAct) [PMID 14743216]; MZT2A (IntAct/BioGRID) [PMID 20098747]; NAP1L5 (IntAct/BioGRID) [PMID 20098747]; NCOA2 (IntAct) [PMID 11971985]; NCOA3 (IntAct/BioGRID/HPRD) [PMID 11971985, 16051665]; NECAB3 (IntAct/BioGRID) [PMID 20098747].
IKBKG interacts with NEFM (IntAct/BioGRID) [PMID 28514442]; NF2 (IntAct/BioGRID) [PMID 30561431]; NFKB1 (IntAct/DIP/BioGRID/HPRD) [PMID 14743216, 15043934, 25609649, 27609421, 35140242, 35271311]; NFKB2 (IntAct/DIP/BioGRID/HPRD) [PMID 14743216]; NFKBIA (IntAct/DIP/BioGRID/HPRD) [PMID 11064457, 11830587, 14743216, 15218148, 15670770, 15749833 and 18 more]; NFKBIB (IntAct/DIP/BioGRID/HPRD) [PMID 11485410, 14743216, 21862596, 33961781]; NFKBIE (IntAct/HPRD) [PMID 14743216]; NHP2 (IntAct/BioGRID) [PMID 20098747]; NLRP2 (BioGRID) [PMID 15456791]; NLRX1 (BioGRID) [PMID 21703539]; NMRAL1 (BioGRID) [PMID 24832601]; NOD2 (BioGRID) [PMID 22607974]; NRARP (IntAct/BioGRID) [PMID 20098747]; NRBF2 (IntAct/BioGRID) [PMID 20098747]; NSFL1C (BioGRID) [PMID 22990857, 27929056]; NTMT1 (IntAct/BioGRID) [PMID 20098747]; NTPCR (IntAct/BioGRID) [PMID 30561431]; NUMBL (BioGRID) [PMID 28974699]; NUP155 (BioGRID) [PMID 30254148]; NUP43 (IntAct/BioGRID) [PMID 30561431]; ODAM (IntAct/BioGRID) [PMID 20098747]; OPTN (BioGRID) [PMID 27552911]; OSBPL10 (IntAct/BioGRID) [PMID 21988832]; OSGIN1 (IntAct/BioGRID) [PMID 32296183]; PA2G4 (IntAct/BioGRID) [PMID 20211142].
IKBKG interacts with PALS1 (IntAct/BioGRID) [PMID 30561431]; PARP1 (IntAct/BioGRID) [PMID 14743216, 25735744]; PARP10 (BioGRID) [PMID 23575687, 32060423]; PARP14 (BioGRID) [PMID 23575687]; PBXIP1 (BioGRID) [PMID 24488098]; PCK1 (IntAct/BioGRID) [PMID 20098747]; PCM1 (BioGRID) [PMID 20098747]; PCSK5 (IntAct/BioGRID) [PMID 30561431]; PDCD2 (HPRD) [PMID 14743216]; PDCL (IntAct/BioGRID) [PMID 20098747]; PFDN5 (IntAct/BioGRID) [PMID 20098747]; PHB1 (BioGRID) [PMID 27025967]; PHF21A (BioGRID) [PMID 34709266]; PHF7 (IntAct/BioGRID) [PMID 20098747]; PHKA2 (BioGRID) [PMID 14743216]; PIAS4 (BioGRID) [PMID 16906147, 18583959, 24457965, 25735744, 30254148]; PIDD1 (BioGRID) [PMID 16360037]; PIM2 (IntAct/BioGRID) [PMID 20098747]; PLBD1 (BioGRID) [PMID 33961781]; PLEKHA4 (BioGRID) [PMID 31091453]; PLEKHB2 (IntAct/BioGRID) [PMID 30561431]; PLEKHJ1 (IntAct/BioGRID) [PMID 20098747]; PLEKHN1 (IntAct) [PMID 29433439]; PLK1 (BioGRID) [PMID 20484576]; PNMA8A (IntAct/BioGRID) [PMID 20098747].
IKBKG interacts with POLR1B (HPRD) [PMID 14743216]; POLR1D (HPRD) [PMID 14743216]; POLR1E (IntAct/BioGRID/HPRD) [PMID 14743216, 26496610]; POLR1G (HPRD) [PMID 14743216]; POLR2A (BIND) [PMID 15899964]; POLR2B (IntAct/BioGRID) [PMID 20211142]; POLR2D (IntAct/BioGRID) [PMID 20211142]; POLR2E (IntAct/BioGRID) [PMID 20211142]; POLR2H (HPRD) [PMID 14743216]; POLR2L (HPRD) [PMID 14743216]; POLR3A (IntAct/BioGRID) [PMID 20211142]; PPFIA1 (BioGRID) [PMID 22863883]; PPM1B (BioGRID/HPRD) [PMID 14585847]; PPP1CB (IntAct) [PMID 14743216]; PPP1CC (IntAct/BioGRID) [PMID 14743216, 24586659]; PPP2CA (IntAct/BioGRID) [PMID 16126728, 16129692]; PPP2R1B (BioGRID) [PMID 24109239]; PPP4C (BioGRID) [PMID 24109239]; PRKCB (IntAct/BioGRID) [PMID 20098747]; PRKCE (BioGRID) [PMID 23123196]; PRKCI (IntAct/BioGRID) [PMID 21988832]; PRKCQ (BIND/BioGRID/HPRD) [PMID 15802604]; PRKD3 (IntAct/BioGRID) [PMID 20098747]; PRKDC (IntAct/BioGRID) [PMID 14743216, 31932854]; PRKN (BioGRID) [PMID 17314283, 19880420, 35509820].
IKBKG interacts with PRPF18 (IntAct/BioGRID) [PMID 32296183]; PSG1 (BioGRID) [PMID 33961781]; PSG11 (BioGRID) [PMID 33961781]; PSMA3 (IntAct/BioGRID) [PMID 20098747]; PSMB5 (IntAct/BioGRID) [PMID 32296183]; PSMB8 (BioGRID) [PMID 22863883]; PSMD13 (IntAct) [PMID 14743216]; PTS (BioGRID) [PMID 33961781]; PYCARD (IntAct) [PMID 12486103]; QKI (BioGRID) [PMID 33961781]; RAB11A (BioGRID) [PMID 17030804, 26258637]; RAB11B (IntAct/BioGRID/HPRD) [PMID 11495908, 26496610]; RAB11FIP1 (IntAct/BioGRID) [PMID 26496610]; RAB8A (BioGRID) [PMID 26258637]; RACGAP1 (BioGRID) [PMID 18511905]; RACK1 (IntAct) [PMID 14743216]; RADIL (IntAct/BioGRID) [PMID 30561431]; RALBP1 (IntAct/BioGRID/HPRD) [PMID 16227629, 25241761]; RAN (BioGRID) [PMID 30254148]; RARS1 (IntAct) [PMID 14743216]; RASAL2 (HPRD) [PMID 14743216]; RBBP8 (IntAct/BioGRID) [PMID 21988832]; RBCK1 (IntAct/DIP/BioGRID) [PMID 19675569, 20098747, 21455180, 21709223, 21811235, 23032186 and 6 more]; RBL1 (BIND) [PMID 11799066]; RBL2 (BIND) [PMID 11799066, 15525513].
IKBKG interacts with RBM26 (IntAct/BioGRID) [PMID 26496610]; RBM34 (IntAct/BioGRID) [PMID 20098747]; RBM8A (IntAct/BioGRID) [PMID 20098747]; RBP1 (BioGRID) [PMID 21988832]; RCOR1 (BioGRID) [PMID 34709266]; REL (HPRD) [PMID 14743216]; RELA (BioGRID/HPRD) [PMID 14743216, 18519641, 35271311, 36398858]; RELB (HPRD) [PMID 14743216]; RET (IntAct/BioGRID) [PMID 20098747]; RHOA (BioGRID) [PMID 24240172]; RIGI (BioGRID) [PMID 23950712, 32513696]; RIPK1 (IntAct/BioGRID/HPRD) [PMID 10755617, 10880512, 11262391, 14653779, 16543241, 16547522 and 22 more]; RIPK2 (IntAct/BioGRID/HPRD) [PMID 10880512, 18079694]; RIPK4 (IntAct/BioGRID) [PMID 26972000]; RNF11 (BIND/IntAct/BioGRID/HPRD) [PMID 15231748]; RNF31 (IntAct/DIP/BioGRID) [PMID 19675569, 21455180, 21811235, 23032186, 23032187, 23732909 and 12 more]; RNF34 (BioGRID) [PMID 32024692]; RNF4 (IntAct/BioGRID) [PMID 20211142]; RNF7 (IntAct/BioGRID) [PMID 20098747]; ROR2 (IntAct/BioGRID) [PMID 20098747]; ROS1 (IntAct/BioGRID) [PMID 20098747]; RPAP3 (IntAct/BioGRID) [PMID 20098747, 21184742]; RPL11 (IntAct) [PMID 14743216]; RPL23 (IntAct) [PMID 14743216]; RPL30 (HPRD) [PMID 14743216].
IKBKG interacts with RPL4 (HPRD) [PMID 14743216]; RPL41 (IntAct/BioGRID) [PMID 20098747]; RPL6 (HPRD) [PMID 14743216]; RPL8 (HPRD) [PMID 14743216]; RPLP0 (IntAct) [PMID 14743216]; RPLP0P6 (IntAct) [PMID 14743216]; RPLP2 (IntAct) [PMID 14743216]; RPN1 (IntAct) [PMID 14743216]; RPS10 (IntAct) [PMID 14743216]; RPS11 (HPRD) [PMID 14743216]; RPS12 (IntAct/BioGRID) [PMID 20098747]; RPS13 (HPRD) [PMID 14743216]; RPS14 (IntAct) [PMID 14743216]; RPS15A (IntAct) [PMID 14743216]; RPS16 (IntAct) [PMID 14743216]; RPS20 (IntAct) [PMID 14743216]; RPS27 (IntAct) [PMID 14743216]; RPS27A (DIP/HPRD) [PMID 14695475, 17101977, 19675569, 21455180, 21455181]; RPS27L (IntAct) [PMID 14743216]; RPS3 (IntAct) [PMID 14743216]; RPS3A (IntAct) [PMID 14743216]; RPS5 (IntAct) [PMID 14743216]; RPS6KB2 (IntAct/BioGRID) [PMID 20098747]; RPTOR (BioGRID) [PMID 18519641]; RUBCN (BioGRID) [PMID 28392573].
IKBKG interacts with RUSC1 (IntAct/BioGRID) [PMID 19365808]; S100A2 (BioGRID) [PMID 33961781]; SASH1 (BioGRID) [PMID 23776175]; SCLT1 (IntAct/BioGRID) [PMID 20098747]; SDCCAG8 (IntAct/BioGRID) [PMID 28514442, 33961781]; SEMA4C (BioGRID) [PMID 33961781]; SENP2 (IntAct/BioGRID) [PMID 20098747, 21777808]; SEPTIN9 (IntAct/BioGRID) [PMID 20098747]; SET (IntAct) [PMID 14743216]; SFXN1 (IntAct) [PMID 14743216]; SGK1 (IntAct/BioGRID) [PMID 20098747]; SHARPIN (IntAct/DIP/BioGRID) [PMID 21455180, 21709223, 23032186, 23986494, 27893701, 28249776 and 3 more]; SHTN1 (IntAct/BioGRID) [PMID 20098747]; SKP1 (HPRD) [PMID 14743216]; SKP2 (BioGRID) [PMID 29474632]; SLC25A5 (IntAct) [PMID 14743216]; SLC25A6 (IntAct) [PMID 14743216]; SLU7 (IntAct/BioGRID) [PMID 32296183]; SMC2 (IntAct) [PMID 14743216]; SMC4 (IntAct) [PMID 14743216]; SMN1 (BioGRID) [PMID 28214532]; SMN2 (BioGRID) [PMID 28214532]; SNW1 (IntAct/BioGRID) [PMID 20211142, 32296183, 32805409]; SPATA2 (BioGRID) [PMID 27307491]; SPRTN (BioGRID) [PMID 33567341].
IKBKG interacts with SPTBN2 (BioGRID) [PMID 33961781]; SQSTM1 (IntAct/BioGRID) [PMID 16874300, 24270048, 29255244]; SRC (IntAct/BioGRID/HPRD) [PMID 15749833, 23131831]; SRPK1 (IntAct/BioGRID) [PMID 20098747]; SSX2IP (BioGRID) [PMID 21988832]; STK25 (IntAct/BioGRID) [PMID 20098747]; STMN2 (HPRD) [PMID 14743216]; STX11 (BioGRID) [PMID 21988832]; SUMO1 (IntAct) [PMID 21212807, 21811235]; SUPT5H (IntAct/BioGRID) [PMID 20211142]; SURF6 (BioGRID) [PMID 33961781]; SYNC (IntAct/BioGRID) [PMID 28514442, 33961781]; SYNGAP1 (BioGRID) [PMID 33961781]; SYT1 (IntAct/BioGRID) [PMID 20098747]; TAB1 (IntAct/BioGRID) [PMID 23986494, 30561431]; TAB2 (IntAct/BioGRID) [PMID 17626013, 21988832, 23986494]; TAB3 (BIND/BioGRID) [PMID 15327770, 23986494]; TAF1 (BIND) [PMID 15899964]; TAF7 (IntAct/BioGRID) [PMID 20211142]; TANK (BIND/IntAct/BioGRID/HPRD) [PMID 12133833, 17468758, 20484576, 21988832, 25861989, 28514442 and 3 more]; TARBP2 (IntAct/BioGRID) [PMID 20211142]; TAX1BP1 (BioGRID) [PMID 21988832]; TBC1D7 (IntAct/BioGRID) [PMID 20098747]; TBCD (IntAct) [PMID 14743216]; TBK1 (IntAct/DIP/BioGRID/HPRD) [PMID 14743216, 20098747, 21903422, 23028469, 26611359, 28514442 and 3 more].
IKBKG interacts with TCEANC (IntAct/BioGRID) [PMID 20098747]; TCP10L (IntAct/BioGRID) [PMID 20098747]; TCP11 (IntAct/BioGRID) [PMID 20098747]; TCP11L1 (IntAct/BioGRID) [PMID 20098747]; TEC (IntAct/BioGRID) [PMID 20098747]; TEK (IntAct/BioGRID) [PMID 20098747]; TES (BioGRID) [PMID 28378594]; TFRC (BioGRID) [PMID 23016877]; TGOLN2 (BioGRID) [PMID 35696571]; TICAM1 (HPRD) [PMID 19898473]; TIMM50 (IntAct) [PMID 14743216]; TLR3 (BioGRID) [PMID 27810922]; TLR4 (HPRD) [PMID 19898473]; TMA16 (IntAct/BioGRID) [PMID 20098747]; TNF (IntAct/BioGRID) [PMID 16603398, 20005846, 23032186, 23032187, 23104095, 26670046 and 7 more]; TNFAIP3 (IntAct/BioGRID/HPRD) [PMID 10755617, 11389905, 21988832, 22099304, 23032186, 26802121 and 3 more]; TNFRSF1A (IntAct/BioGRID/HPRD) [PMID 10755617, 19150425, 27552911, 30420664, 30561431]; TNIP1 (IntAct/BioGRID/HPRD) [PMID 14743216, 18212736, 20010814, 21988832, 30561431]; TNIP2 (IntAct/BioGRID/HPRD) [PMID 14653779, 14743216, 21988832, 30561431]; TNPO2 (BioGRID) [PMID 26060253]; TNRC6A (IntAct/BioGRID) [PMID 30561431]; TNRC6B (IntAct/BioGRID) [PMID 30561431]; TOMM70 (IntAct) [PMID 33567255]; TPM1 (IntAct/BioGRID) [PMID 26186194, 28514442, 33961781]; TPT1 (IntAct/BioGRID) [PMID 20098747].
IKBKG interacts with TPX2 (BioGRID/HPRD) [PMID 17939994]; TRADD (IntAct/BioGRID) [PMID 30561431]; TRAF1 (BioGRID) [PMID 12709429, 25996949, 27893701]; TRAF2 (BioGRID/HPRD) [PMID 10980203, 12867425, 18635759, 23007157, 28249776, 31502302]; TRAF3 (BioGRID) [PMID 22901541]; TRAF3IP2 (BIND/BioGRID/HPRD) [PMID 10962024, 10962033, 12133833, 12943667]; TRAF6 (BioGRID/HPRD) [PMID 15125833, 17135271, 17728323, 18180283, 18617513, 19898473 and 13 more]; TRIM13 (BioGRID) [PMID 25152375]; TRIM14 (BioGRID) [PMID 24379373, 31070748]; TRIM21 (IntAct) [PMID 11971985]; TRIM22 (BioGRID) [PMID 32814880]; TRIM23 (BioGRID) [PMID 20724660]; TRIM26 (BioGRID) [PMID 26611359]; TRIM28 (IntAct) [PMID 14743216]; TRIM29 (IntAct/BioGRID) [PMID 20211142, 27695001]; TRIM31 (IntAct/BioGRID) [PMID 20211142]; TRIM37 (BioGRID) [PMID 30254148, 32572790]; TRIM40 (BioGRID) [PMID 21474709]; TRIM41 (IntAct/BioGRID) [PMID 20098747]; TRIM5 (BioGRID) [PMID 21512573]; TRIOBP (BioGRID) [PMID 21988832]; TRIP6 (IntAct/BioGRID) [PMID 30561431]; TRPC4AP (BioGRID/HPRD) [PMID 14585990]; TSLP (IntAct/BioGRID) [PMID 20098747]; TTYH2 (IntAct/BioGRID) [PMID 20098747].
IKBKG interacts with TUBA1A (IntAct) [PMID 14743216]; TUBA3C (IntAct) [PMID 14743216]; TUBA3D (IntAct) [PMID 14743216]; TUBA4B (IntAct) [PMID 14743216]; TUBA8 (IntAct) [PMID 14743216]; TUBB (IntAct) [PMID 14743216]; TUBB4A (IntAct) [PMID 14743216]; TUBG1 (BioGRID/HPRD) [PMID 17891179]; TXLNA (IntAct/DIP/HPRD) [PMID 14743216]; TYRO3 (IntAct/BioGRID) [PMID 20098747]; UBA52 (DIP/HPRD) [PMID 14695475, 17101977, 19675569, 21455180, 21455181]; UBASH3A (BioGRID) [PMID 28607106]; UBB (BIND/IntAct/DIP/BioGRID/HPRD) [PMID 14695475, 14743216, 17101977, 19675569, 21455180, 21455181 and 2 more]; UBC (IntAct/DIP/BioGRID/HPRD) [PMID 14695475, 16603398, 16874300, 17101977, 17363905, 17702576 and 38 more]; UBE2D3 (HPRD) [PMID 12867425]; UBE2D4 (IntAct/BioGRID) [PMID 32296183]; UBE2I (BioGRID) [PMID 28402272]; UBE2N (HPRD) [PMID 18635759, 19898473]; UBQLN2 (BioGRID) [PMID 33277362]; UBXN6 (BioGRID) [PMID 33961781]; USO1 (IntAct) [PMID 14743216]; USP10 (IntAct/BioGRID) [PMID 24270572, 25861989]; USP18 (IntAct/BioGRID) [PMID 14743216, 26240016]; USP2 (BioGRID) [PMID 14695475]; USP32 (BioGRID) [PMID 33961781].
IKBKG interacts with USP54 (IntAct/BioGRID) [PMID 30561431]; USP7 (BioGRID) [PMID 18952891, 24832601]; USP9X (HPRD) [PMID 14743216]; UTP20 (IntAct) [PMID 14743216]; VAMP3 (IntAct/BioGRID) [PMID 20098747]; VARS1 (IntAct) [PMID 14743216]; VIM (IntAct) [PMID 14743216]; WDR5 (IntAct/BioGRID) [PMID 20098747]; WHAMMP3 (BioGRID) [PMID 33961781]; WWP1 (IntAct/BioGRID) [PMID 20211142]; XPO1 (IntAct) [PMID 14743216]; XPO5 (IntAct) [PMID 14743216]; XPO7 (IntAct) [PMID 14743216]; XRCC5 (BioGRID) [PMID 31932854]; XRCC6 (BioGRID) [PMID 31932854]; YWHAZ (IntAct) [PMID 14743216]; ZBTB3 (IntAct/BioGRID) [PMID 20211142]; ZC3H12A (IntAct/BioGRID) [PMID 24270572, 25861989]; ZFAND5 (BIND/BioGRID/HPRD) [PMID 14754897]; ZNF587 (IntAct/BioGRID) [PMID 32296183]; ZNF835 (IntAct/BioGRID) [PMID 32296183]; ZPR1 (IntAct/BioGRID) [PMID 28514442, 33961781]; ZRANB1 (BioGRID) [PMID 33853758, 35944360]; ZZZ3 (IntAct/BioGRID) [PMID 20211142].
IKBKG is in a complex with ARNT (CORUM) [PMID 15653678]; ATG16L1 (CORUM) [PMID 14743216]; BIRC3 (CORUM) [PMID 20005846]; CCAR1 (CORUM) [PMID 14743216]; CDC37 (CORUM) [PMID 14743216]; CHUK (IntAct/CORUM) [PMID 9751060, 10893415, 11057907, 11971985, 12612076, 12620219 and 7 more]; COPB2 (CORUM) [PMID 14743216]; CREBBP (CORUM) [PMID 11971985]; CUL1 (CORUM) [PMID 14743216]; DDX3X (CORUM) [PMID 14743216]; DYNC1LI1 (CORUM) [PMID 20026645]; EPAS1 (CORUM) [PMID 15653678]; ERC1 (CORUM) [PMID 15218148]; FBL (CORUM) [PMID 14743216]; FBXW11 (CORUM) [PMID 14743216]; FBXW7 (CORUM) [PMID 14743216]; GLG1 (CORUM) [PMID 14743216]; GTF2I (CORUM) [PMID 14743216]; HSP90AA1 (CORUM) [PMID 14743216]; HSP90AB1 (CORUM) [PMID 14743216]; IKBKB (IntAct/CORUM) [PMID 9751060, 10893415, 11971985, 12612076, 12620219, 14681455 and 6 more]; IQGAP2 (CORUM) [PMID 14743216]; KPNA2 (CORUM) [PMID 14743216]; KPNA3 (CORUM) [PMID 14743216]; LRPPRC (CORUM) [PMID 14743216].
IKBKG is in a complex with MAP3K14 (CORUM) [PMID 14743216]; MAP3K7 (CORUM) [PMID 20005846]; MAP3K8 (CORUM) [PMID 14743216]; MCC (CORUM) [PMID 14743216]; MTIF2 (CORUM) [PMID 14743216]; NCOA2 (CORUM) [PMID 11971985]; NCOA3 (CORUM) [PMID 11971985]; NFKB1 (CORUM) [PMID 14743216]; NFKB2 (CORUM) [PMID 14743216]; NFKBIA (CORUM) [PMID 14743216]; NFKBIB (CORUM) [PMID 14743216]; NFKBIE (CORUM) [PMID 14743216]; PDCD2 (CORUM) [PMID 14743216]; POLR1A (CORUM) [PMID 14743216]; POLR1B (CORUM) [PMID 14743216]; POLR1D (CORUM) [PMID 14743216]; POLR1E (CORUM) [PMID 14743216]; POLR1G (CORUM) [PMID 14743216]; POLR2H (CORUM) [PMID 14743216]; POLR2L (CORUM) [PMID 14743216]; RAB11A (CORUM) [PMID 20026645]; RASAL2 (CORUM) [PMID 14743216]; RBCK1 (CORUM) [PMID 20005846]; REL (CORUM) [PMID 14743216]; RELA (CORUM) [PMID 14743216].
IKBKG is in a complex with RELB (CORUM) [PMID 14743216]; RIPK1 (CORUM) [PMID 20005846]; RNF31 (CORUM) [PMID 20005846]; RO60 (CORUM) [PMID 11971985]; RPL30 (CORUM) [PMID 14743216]; RPL4 (CORUM) [PMID 14743216]; RPL6 (CORUM) [PMID 14743216]; RPL8 (CORUM) [PMID 14743216]; RPS11 (CORUM) [PMID 14743216]; RPS13 (CORUM) [PMID 14743216]; SEC16A (CORUM) [PMID 14743216]; SKP1 (CORUM) [PMID 14743216]; SPAG9 (CORUM) [PMID 14743216]; TAB1 (CORUM) [PMID 20005846]; TAB2 (CORUM) [PMID 20005846]; TBK1 (CORUM) [PMID 14743216]; TNF (CORUM) [PMID 20005846]; TNFRSF1A (CORUM) [PMID 20005846]; TNIP1 (CORUM) [PMID 14743216, 20005846]; TNIP2 (CORUM) [PMID 14743216]; TRADD (CORUM) [PMID 20005846]; TRAF2 (CORUM) [PMID 20005846]; TXLNA (CORUM) [PMID 14743216]; USP2 (CORUM) [PMID 14743216].